# NB13

Organism: Homo sapiens
Source: Harmonizome dataset COSMIC Cell Line Gene Mutation Profiles
Set type: cell line
Association: gene-cell line associations by mutation of gene in cell line
Measurement: gene mutation by data aggregation

Genes (755):
A2ML1, AADACL2, AARS1, ABCA13, ABCA3, ABCA7, ABCB11, ABCC4, ABHD13, ABI3, ACAN, ACSS1, ACSS2, ACTR3, ACVR2A, ADAM2, ADAM21, ADAMTS1, ADAMTS10, ADAMTS18, ADAMTSL2, ADCY8, ADGRF3, ADGRF5, ADGRG1,
ADH1B, ADPRH, ADRA2A, ADRA2C, AFAP1L2, AFF3, AGXT2, AKNAD1, ALDH1A2, ALDH1L2, ALDH5A1, ALDH9A1, ALG14, ALMS1, ANKMY1, ANKRD1, ANKRD11, ANKRD12, ANKRD18B, ANKRD33, ANKRD36C, ANKS1B, APBA3, APOM, ARG2,
ARHGAP23, ARHGAP26, ARHGEF16, ARHGEF37, ARHGEF7, ARMCX2, ARRDC4, ARSI, ASAH1, ASXL3, ATP10B, ATP11B, ATP13A5, ATXN3, BAG6, BBS10, BCKDK, BCLAF1, BCOR, BEND6, BLTP3A, BMP8B, BNC1, BPIFB6, BRD3,
BRWD1, BTBD10, BTBD8, BTG4, BTN3A3, C2CD3, C2CD5, CACHD1, CACNA1G, CADPS2, CAMKK2, CAMKMT, CAPN15, CAPS2, CASKIN1, CATSPER2, CBFA2T2, CC2D2A, CCDC183, CCDC39, CCHCR1, CCKAR, CCNI, CD1B, CD209,
CD2BP2, CD55, CDC7, CDH12, CDH18, CDH26, CDHR3, CEP250, CEP76, CFAP74, CFI, CFTR, CHAF1B, CHD1, CHD9, CHRNA4, CHST9, CIMIP2A, CLCNKA, CLEC16A, CLEC18B, CLIP4, CLN6, CLTCL1, CNGA3,
CNGB3, COL1A1, COL1A2, COL4A5, COL8A1, COL9A1, CORO6, CPD, CPSF4L, CPZ, CRIPAK, CSF1R, CSPG4, CST2, CSTF2T, CTC1, CTSE, CTSF, CXCL17, CYB5R3, CYLC1, CYP2A7, CYP2B6, CYP2W1, CYP39A1,
CYP4F2, DAB1, DAB2IP, DAG1, DBI, DDC, DDIT4L, DHX57, DHX8, DIAPH2, DIS3L2, DLG1, DMBT1, DNAH10, DNAH11, DNAH12, DNAH3, DNAH5, DNAH7, DNAH9, DNAI7, DNAJC27, DOCK10, DOCK8, DRC11,
DRC7, DSG4, DST, DTNA, DTX1, DVL3, DYSF, ECPAS, EDEM3, EFCAB8, EHBP1L1, EHMT1, EIF4E2, EIF4ENIF1, ELMOD2, EML3, EML6, ENPP2, ENPP3, ENTPD7, EPG5, EPHA7, EPHA8, EPHB4, EPPK1,
ERGIC1, ESCO2, ESF1, ESRP2, EXTL3, EYS, F11R, F13B, FAM114A1, FAM124B, FAM153B, FAM76A, FANCA, FANCC, FASTK, FAT2, FAT4, FBLN2, FBXW5, FCAMR, FCGBP, FGF23, FGFR3, FKBP10, FKBP15,
FLT1, FLT3, FMN2, FOXF2, FOXH1, FOXM1, FREM1, FREM2, FSHR, FZD2, GAA, GABRG2, GABRR2, GALNS, GALNT15, GBP4, GCC2, GEM, GLI2, GLIS3, GLRB, GNL1, GNS, GOLGA8IP, GOLGA8J,
GON4L, GP5, GPAM, GPD2, GPHN, GPR156, GPR158, GPRIN1, GRAMD4, GRIN2A, GRIPAP1, GRXCR1, GSG1, GSPT1, HACL2, HADHA, HAMP, HAUS4, HCAR2, HCN1, HECW2, HENMT1, HIPK1, HIPK2, HK3,
HLX, HM13, HMCN1, HSH2D, HSPB2, HUWE1, HYDIN, ID4, IDE, IFIH1, IFT172, IGFBP5, IGFN1, IGSF3, IL16, IL27RA, IL5RA, IL6ST, INHBB, INKA2, INO80D, INTS4, INVS, IPO5, IQSEC3,
ITFG2, ITPR2, ITPR3, ITPRID2, ITSN1, KALRN, KATNB1, KCNA10, KCND3, KCNG3, KCNS2, KIAA1671, KIF18B, KIF1B, KIF21B, KIR3DL3, KL, KLHL29, KLHL9, KMT2A, KMT2C, KNG1, KRABD3, KRT1, KRT3,
KRT83, KRTAP1-5, KRTAP10-6, KRTAP27-1, KRTAP4-2, KRTAP4-6, KRTAP4-9, KRTAP5-10, KRTAP9-7, KYNU, LAMA3, LAMA4, LAMA5, LAMC1, LARGE2, LCE4A, LCN1, LEF1, LGI3, LGSN, LHFPL2, LIF, LIFR, LILRA2, LILRA6,
LILRB3, LILRB5, LMBRD2, LMNB1, LMNTD1, LONRF2, LRP2, LRP6, LRP8, LRRC30, LRRC66, LZTS2, MAGEB16, MAGI1, MAN1A1, MAP3K19, MAPT, MARCHF1, MCMDC2, MDN1, MEI1, METTL21A, METTL2B, MFN2, MFSD2B,
MGAM, MIB2, MICAL2, MIEF1, MLYCD, MMRN1, MMRN2, MPDZ, MROH2A, MRPL12, MRTFB, MSL2, MSMO1, MTAP, MTCL1, MTO1, MTUS1, MUC20, MUC4, MUC5AC, MUC5B, MX1, MYCBP2, MYH11, MYH13,
MYH14, MYH9, MYO15A, MYO16, MYO1E, MYO9A, NAA35, NAF1, NAGLU, NALCN, NBPF14, NBPF7P, NCKAP5L, NCOA1, NCOA2, NCOA3, NCOR2, NDC80, NDST1, NDUFS2, NDUFV1, NEB, NEIL3, NEK8, NEMF,
NEU4, NEURL4, NFAT5, NFE2L3, NGFR, NHERF2, NHERF4, NINL, NLRC5, NLRP12, NLRP13, NLRP4, NME9, NMT2, NRCAM, NRXN3, NUP160, NUTM2B, NWD2, NXPE2, OBP2B, OBSCN, OCSTAMP, OFCC1, OLFML2B,
OLFML3, OMG, OPRK1, OR10A3, OR10G7, OR13H1, OR1S2, OR2AJ1, OR2D2, OR2J1, OR2L13, OR4C46, OR4S2, OR51G1, OR51H1, OR52E2, OR5AK2, OR5I1, OR5V1, OR6C1, OR6K3, OR8H2, OR9G4, ORC4, OSBPL6,
OSCAR, OTOP1, PABPC4, PATJ, PC, PCDHB14, PCDHGA5, PCF11, PCNT, PCOLCE2, PCSK5, PDE1C, PDZD2, PDZD7, PEG3, PEX6, PGGHG, PGLYRP2, PGLYRP4, PHLPP2, PI15, PI4KA, PIEZO2, PIGM, PIK3C3,
PIKFYVE, PLA1A, PLA2G4E, PLB1, PLCD1, PLCXD3, PLEK, PLEKHA5, PLEKHG2, PLOD1, PLVAP, PM20D1, PNLDC1, POGLUT3, POGZ, POLR2A, POTEG, POTEH, POTEI, POTEM, PPARG, PPAT, PPFIA1, PPFIA2, PPIP5K2,
PPL, PPP4R3B, PRDM1, PRDM9, PREX1, PREX2, PRICKLE4, PROS1, PRUNE2, PSMD5, PTPN13, PTPRK, PUS1, PXDNL, PYGB, RAB3IP, RAD21L1, RALGAPA2, RAMAC, RAPGEF6, RBBP7, RBM41, RBM45, RDH10, REEP6,
REN, RERE, RETREG1, RFX7, RGL3, RGS3, RHOG, RIMS1, RMDN2, RNASE10, RNF157, RP1, RP1L1, RPL21P44, RPP30, RPRD1A, RPS2, RPS6KA1, RRBP1, RREB1, RTEL1, RYR1, RYR3, S100Z, S1PR4,
SAG, SCN1A, SCN3A, SDAD1, SEC14L2, SEC23A, SEC24A, SEMA6B, SEMA6C, SEPTIN9, SESTD1, SETD5, SETX, SF3B5, SGK2, SGSM1, SH3GL2, SIAH1, SIDT1, SLC13A3, SLC14A2, SLC18A2, SLC19A2, SLC22A1, SLC22A12,
SLC22A25, SLC25A1, SLC26A4, SLC27A4, SLC28A1, SLC28A2, SLC34A1, SLC35F4, SLC35G5, SLC44A3, SLC52A3, SLC5A11, SLC6A4, SLC8A3, SLC9A8, SLC9A9, SLCO2B1, SMC2, SMC5, SMG1, SMURF1, SOX14, SPAG17, SPANXN5, SPATA21,
SPDL1, SPDYE3, SPEM1, SPRTN, SPRY4, SPTA1, SRGAP1, SRSF11, SSH2, SSPN, ST3GAL4, ST6GAL1, STAC2, STK10, STK32B, STRIP1, STXBP5, SULT4A1, SYCP1, SYNE2, SYT10, SYTL5, SZT2, TACR1, TAF3,
TANC2, TBCK, TBL3, TBX22, TCHH, TECPR1, TECTA, TENM2, TENT4B, TERF2, TF, THBS2, TIMP4, TLL2, TMCC1, TMEM131L, TMEM132D, TMEM184A, TMEM214, TMEM63B, TMEM92, TMIGD2, TMPRSS11D, TOM1, TOP2A,
TOPBP1, TP53, TPTE2, TRAPPC9, TRDN, TREM1, TRIM21, TRIM49B, TRIM56, TRIM8, TRPM4, TRPV4, TRPV5, TSHZ1, TSHZ2, TSLIG3C, TTC3, TTC39A, TTLL2, TTN, TUBB8, TWSG1, TXNRD3, TYK2, TYW5,
UBE4A, UBR4, UCP3, UGT2B7, UMOD, UMODL1, UNC13D, UNC80, UPP2, URB1, USP53, UTP20, VSIG10, VWA3B, VWA8, VWF, WDR35, WDR37, WDR62, WDR7, WDR87, WDR91, WDR97, WIF1, WWTR1,
XIRP2, XPO4, YEATS2, ZBTB20, ZBTB22, ZBTB40, ZC3H12B, ZFP2, ZFPM2, ZIM2, ZNF239, ZNF292, ZNF32, ZNF497, ZNF510, ZNF516, ZNF594, ZNF597, ZNF608, ZNF628, ZNF680, ZNF716, ZNF725P, ZNF729, ZNF732,
ZNF77, ZNF788P, ZNF836, ZNF98, ZZZ3
